SNAI1 (snail family transcriptional repressor 1)
Homo sapiens, ChEA3 tissue library, prostate

Content: genes co-expressed with the factor in samples of this tissue

Co-expressed genes (300):
ADM5, EPOP, FBL, REEP4, PDCD2L, GAL, MRPL4, ENTR1, YDJC, MRPS2, ALDH1B1, PIMREG, DLL3, MAP2K3, PPAN-P2RY11, ERAL1, CCT5, EIF5A, RBM38, TIMM23, TMEM147, VARS1, PSME3, SLC5A6, HMBS,
BANF1, APEX1, BYSL, MDH2, SIGMAR1, MYBL2, SENP3, TUBG1, WRAP53, CTDNEP1, MRPL12, NT5DC2, CCT6A, DAXX, CLUH, NOP2, AFG2B, CCDC86, RNF26, JPT1, NRTN, CCNE1, NUP88, TUBB, PSMD3,
AHSA1, CSK, NOP16, TEDC2, UTP4, TSR1, IMPDH1, SF3B4, CDC123, SGTA, TRIP13, PYCR1, SRM, MRPS12, DDX39A, THAP11, KLF16, PTGES2, MRM1, ABCF2, HSP90AB1, NMU, HNRNPF, SRSF2, MRPL15,
UNC93B1, COASY, PLK1, KPNA2, NELFCD, PFDN2, CLDN23, DDX28, RTN4R, C1QBP, TWNK, STOML2, TACC3, ST6GALNAC4, QSOX2, CCT3, ARC, PRMT5, PSMC4, DBNDD1, EMC6, MTFR2, MTA2, PARP2, ENTREP3,
HNRNPL, GAR1, MRPL38, TAF6, ZNF232, SNRPA, BZW2, AURKB, DNAAF5, ELAVL1, SYNGR3, PTBP1, KARS1, CLN6, UBQLN4, WDR5, ANP32A, PELP1, AOC2, DPM2, RPUSD1, ALYREF, ELAC2, PSMD11, ALG8,
TRAP1, PGAM1, NSUN2, CLPP, SLC35A4, SLC16A13, NT5C3B, NOL6, ABHD8, AATF, COX10, E2F3, MPDU1, PDXP, NCLN, EIF4H, SLC39A14, ESPL1, FANCG, SSRP1, SPAG5, ATIC, NELFA, RPA1, BUD23,
CDR2L, NPM3, TOR2A, WDR18, MCRS1, HASPIN, PSMG1, FASTKD4, MYBBP1A, B4GALT3, HDGF, COX5A, ANKRD13B, SLC61A1, SNRPA1, CPSF4, USP2, POLR2H, IFRD2, NHP2, LSM7, F12, ARHGAP19, PAM16, PPIA,
ATP5F1B, POLE3, SARS2, RNF126, BCL2L12, PLEKHJ1, MARS1, NOB1, PAFAH1B3, RANGAP1, PIGS, LRR1, MRPL18, SMNDC1, THOC6, PBX4, TUBB8B, PODXL2, CENPA, ZNF296, PFN1, RCC1L, TOMM40, EIF4A3, TMUB1,
CBX2, RELL2, GRPEL1, TMX2, PRAME, SNU13, SLBP, LHX2, PIGU, ADISSP, EIF3B, SF3A2, ACTR5, E2F1, TK1, HSPBP1, GLA, ZNF511, ILF2, TRIM28, CACYBP, PRR7, RAC3, NME1, EIF4A1,
MFHAS1, POLRMT, LSM2, YTHDF1, ALG3, ZBTB9, CDPF1, SAMD1, DCAF15, PRPF19, LYSMD2, NEIL2, SNRPC, DUSP9, HDHD5, NUTF2, NOLC1, PPP4C, CHERP, TMEM177, NDUFS3, TAF5, WNT7B, APOBEC3B, DCPS,
PTGES3, MTFP1, TRABD, TEAD4, INTS9, ERI1, TCF3, MCM7, ISM2, TYMS, NETO2, TSLIG3A, NUP188, TLCD3A, RMI2, LARGE2, STIP1, GIT1, CDC45, EXOSC5, PRPS1, WDR46, ADAT3, EMC8, C19orf53,
PFAS, ASB13, CLPSL2, HAUS7, NKRF, MLX, FAM174C, DHX33, LRFN3, PTGES3L-AARSD1, SRP68, PA2G4, PNMA6A, TRAF2, SEPHS1, TMEM109, HIRA, GOT2, CDC20, CD320, MIEF1, PPM1G, CTU2, AIMP2, MRPL58
